# DAPK2

Organism: Homo sapiens
Source: Harmonizome dataset Kinase Library Serine Threonine Kinome Atlas
Set type: kinase
Association: substrate-kinase associations from high-thorughput phosphoproteomics data
Measurement: protein phosphorylation by PSPA

death-associated protein kinase 2. This gene encodes a protein that belongs to the serine/threonine protein kinase family. This protein contains a N-terminal protein kinase domain followed by a conserved calmodulin-binding domain with significant similarity to that of death-associated protein kinase 1 (DAPK1), a positive regulator of programmed cell death. Overexpression of this gene was shown to induce cell apoptosis. It uses multiple polyadenylation sites. [provided by RefSeq, Jul 2008] (NCBI Entrez Gene Database, 23604)

Genes (100):
PDE3A, EMSY, TOR4A, SACK1G, WDR81, TERF2IP, RACGAP1, FMNL1, BAHD1, TRPS1, PLEKHG2, PRICKLE3, KIAA1671, HUWE1, PDE3B, SCAF1, MYOM3, SNX3, KSR2, MATR3, MICALL1, CASP6, CASP9, MAP7D1, SRSF2,
PIGX, RECQL4, TEX2, PBRM1, CRYBG1, PRPF38B, RPS6, APOBEC3B, PIP5K1C, CTDSPL2, PI4KB, SASH1, EXOC3L4, PLPP7, ATR, PPP2R5D, PPP2R5C, MLPH, BCL9L, HSP90AB1, DEPDC5, RPL15, DMXL2, CFTR, SLC8B1,
PHACTR4, SAFB2, KCNN2, MIDEAS, RIMS3, PRKD1, PRKD3, CCAR2, C11orf96, ULK2, MAP3K11, PATL1, CDCA7, CDCA2, PHACTR2, SORBS2, FKBP15, SAFB, MARK4, INAVA, PABIR2, TAGAP, KLC4, NUDC, RARG,
SYN1, BOD1L1, PPIP5K2, NUMA1, SSH1, MYO9B, REM2, DPYSL2, ZNF691, BRCA1, CAAP1, SNX12, SLX9, EI24, GABRB1, GABRB3, MALT1, KCNK2, MEPCE, CRYBG3, ATL2, NHS, DGAT1, ZNF318, WRNIP1
